# succinyl-CoA metabolic process

Organism: Gallus gallus
Source: Gene Ontology annotations
Aspect: biological process
Evidence codes: IEA electronic annotation

The chemical reactions and pathways involving succinyl-CoA, a compound composed of the monovalent acyl group 3-carboxypropanoyl, derived from succinic acid by loss of one OH group, linked to coenzyme A.

Genes annotated directly (2):
- OGDH (oxoglutarate dehydrogenase): involved in, IEA
- SUCLG2 (succinate-CoA ligase GDP-forming beta subunit): involved in, IEA

Further genes annotated to more specific terms (5):
- DLD (dihydrolipoamide dehydrogenase)
- MCEE (methylmalonyl-CoA epimerase)
- MUT (methylmalonyl-CoA mutase)
- NUDT19 (nudix hydrolase 19)
- PCCA (propionyl-CoA carboxylase alpha subunit)

Identifier: GO:0006104
Synonyms: succinyl-CoA metabolism
Parent terms: is a acyl-CoA metabolic process
Child terms with annotated genes: succinyl-CoA catabolic process (1); succinyl-CoA biosynthetic process (4)
